microRNA set: LILRA1
Species: Homo sapiens
Database: miEAA, miRTarBase mature

microRNAs (1):
hsa-miR-335-5p
